Gene set: MP_ABNORMAL_SUCKLING_BEHAVIOR
Species: Mus musculus
Database: MSigDB 2026.2.Mm, Mammalian Phenotype Ontology
Description: reduced ability or inability to exert suction by the mouth, or atypical suckling pattern
Exact source: MP:0001436

Members (110):
- Dnm1 (dynamin 1)
- Gnas (GNAS complex locus)
- Dlx5 (distal-less homeobox 5)
- Ppme1 (protein phosphatase methylesterase 1)
- Cys1 (cystin 1)
- Hap1 (huntingtin-associated protein 1)
- Marcks (myristoylated alanine rich protein kinase C substrate)
- Dlx2 (distal-less homeobox 2)
- Strada (STE20-related kinase adaptor alpha)
- Dcc (DCC netrin 1 receptor)
- Kif2a (kinesin family member 2A)
- Bcl11b (B cell leukemia/lymphoma 11B)
- Dhcr7 (7-dehydrocholesterol reductase)
- Gtf2a1 (general transcription factor II A, 1)
- Lmna (lamin A)
- Abca12 (ATP-binding cassette, sub-family A member 12)
- Proc (protein C)
- Nr4a2 (nuclear receptor subfamily 4, group A, member 2)
- Gnal (guanine nucleotide binding protein, alpha stimulating, olfactory type)
- Zdhhc16 (zinc finger, DHHC domain containing 16)
- Syt1 (synaptotagmin I)
- Klf4 (Kruppel-like transcription factor 4 (gut))
- Neurog2 (neurogenin 2)
- Tgm1 (transglutaminase 1, K polypeptide)
- Ppp1r15b (protein phosphatase 1, regulatory subunit 15B)
- Crlf1 (cytokine receptor-like factor 1)
- Spag17 (sperm associated antigen 17)
- Chrng (cholinergic receptor, nicotinic, gamma polypeptide)
- Zeb1 (zinc finger E-box binding homeobox 1)
- Snrpn (small nuclear ribonucleoprotein N)
- Grin2b (glutamate receptor, ionotropic, NMDA2B (epsilon 2))
- Rnd3 (Rho family GTPase 3)
- Elp1 (elongator complex protein 1)
- Pts (6-pyruvoyl-tetrahydropterin synthase)
- Ubr3 (ubiquitin protein ligase E3 component n-recognin 3)
- Gnasas1 (GNAS antisense RNA 1)
- Chrna7 (cholinergic receptor, nicotinic, alpha polypeptide 7)
- Lmx1b (LIM homeobox transcription factor 1 beta)
- En1 (engrailed 1)
- Gsc (goosecoid homeobox)
- Fkbp8 (FK506 binding protein 8)
- Pex11b (peroxisomal biogenesis factor 11 beta)
- Kcnj13 (potassium inwardly-rectifying channel, subfamily J, member 13)
- Lgr5 (leucine rich repeat containing G protein coupled receptor 5)
- Clcf1 (cardiotrophin-like cytokine factor 1)
- Hsd11b2 (hydroxysteroid 11-beta dehydrogenase 2)
- Neb (nebulin)
- Ntrk2 (neurotrophic tyrosine kinase, receptor, type 2)
- Myh10 (myosin, heavy polypeptide 10, non-muscle)
- Gja1 (gap junction protein, alpha 1)
- Neurog1 (neurogenin 1)
- Copb2 (COPI coat complex subunit beta 2)
- Foxf2 (forkhead box F2)
- Cpeb4 (cytoplasmic polyadenylation element binding protein 4)
- Tgfb3 (transforming growth factor, beta 3)
- Cntfr (ciliary neurotrophic factor receptor)
- Mn1 (Mn1 proto-oncogene, transcriptional regulator)
- Nr2f1 (nuclear receptor subfamily 2, group F, member 1)
- Rln1 (relaxin 1)
- Cask (calcium/calmodulin dependent serine protein kinase)
- Dgat2 (diacylglycerol O-acyltransferase 2)
- Dync1h1 (dynein cytoplasmic 1 heavy chain 1)
- Bin1 (bridging integrator 1)
- Sec23b (SEC23 homolog B, COPII coat complex component)
- Shank3 (SH3 and multiple ankyrin repeat domains 3)
- Ilf3 (interleukin enhancer binding factor 3)
- Araf (Araf proto-oncogene, serine/threonine kinase)
- Jak1 (Janus kinase 1)
- Fus (fused in sarcoma)
- Igf2r (insulin-like growth factor 2 receptor)
- Tor1a (torsin family 1, member A (torsin A))
- Ehmt1 (euchromatic histone methyltransferase 1)
- Grin1 (glutamate receptor, ionotropic, NMDA1 (zeta 1))
- Prox1 (prospero homeobox 1)
- Sall3 (spalt like transcription factor 3)
- Syngap1 (synaptic Ras GTPase activating protein 1 homolog (rat))
- Ntf3 (neurotrophin 3)
- Gnb1 (guanine nucleotide binding protein (G protein), beta 1)
- Tasp1 (taspase, threonine aspartase 1)
- Mmut (methylmalonyl-Coenzyme A mutase)
- Dach1 (dachshund family transcription factor 1)
- Dpp9 (dipeptidylpeptidase 9)
- Hoxa2 (homeobox A2)
- Slc6a9 (solute carrier family 6 (neurotransmitter transporter, glycine), member 9)
- Adnp (activity-dependent neuroprotective protein)
- Gad1 (glutamate decarboxylase 1)
- Lox (lysyl oxidase)
- Inhba (inhibin beta-A)
- Sall1 (spalt like transcription factor 1)
- Cdk5 (cyclin dependent kinase 5)
- Cdkn1c (cyclin dependent kinase inhibitor 1C)
- Helt (helt bHLH transcription factor)
- Phf21a (PHD finger protein 21A)
- Slc27a4 (solute carrier family 27 (fatty acid transporter), member 4)
- Gk (glycerol kinase)
- Hand2 (heart and neural crest derivatives expressed 2)
- Pou4f1 (POU domain, class 4, transcription factor 1)
- Grid2 (glutamate receptor, ionotropic, delta 2)
- Cfl2 (cofilin 2, muscle)
- Fgf9 (fibroblast growth factor 9)
- Pou2f2 (POU domain, class 2, transcription factor 2)
- Magel2 (MAGE family member L2)
- Gphn (gephyrin)
- Reg2 (regenerating islet-derived 2)
- Eif2s1 (eukaryotic translation initiation factor 2, subunit 1 alpha)
- Mapk6 (mitogen-activated protein kinase 6)
- Lpar1 (lysophosphatidic acid receptor 1)
- Kcnj2 (potassium inwardly-rectifying channel, subfamily J, member 2)
- Zic1 (zinc finger protein of the cerebellum 1)
- Fyn (Fyn proto-oncogene, Src family tyrosine kinase)
